Gene list: cystic fibrosis
Species: Homo sapiens
Database: Harmonizome dataset DISEASES Text-mining Gene-Disease Association Evidence Scores
Description: An autosomal recessive disease that is characterized by the buildup of thick, sticky mucus that can damage many organs. (Human Disease Ontology, DOID_1485)
Set type: disease
Association: gene-disease associations from automated text-mining of biomedical literature
Measurement: association by text-mining

Genes (505):
CFTR, DNASE1, FLNC, ELANE, CLCA1, CLCA4, CLCA2, CXCL8, MMAA, P2RY2, MUC5B, PRSS1, SLC26A6, NHERF1, CELA1, CELA3B, BPI, SERPINA1, DNAH8, SLC26A3, SLPI, SPINK1, MUC2, INS, SLC26A9,
GOPC, ALB, PNLIP, CTSG, GLB1, ANO1, ATP6AP1, MPO, SCNN1B, TNF, SUMF2, CANX, SCNN1G, TLE5, MUC3A, TLR5, ALPG, ALPP, ALPL, CFP, IL1B, LTF, MUC4, SLC9A3, CD79A,
LCT, KCNN4, CRP, NME4, NME3, HSPA8, DEFB1, VIP, IFRD1, SCNN1A, TLR4, S100A8, CAMP, ADO, TLR2, LYZ, KCNQ1, PRSS3, SFTPD, SMPD1, CLPS, CALM3, CALM2, NHERF2, CALM1,
PRSS8, RNASE3, HHAT, CCK, REG3A, AHSA1, PRTN3, NCF4, SLC26A11, NME2, TJP1, TREH, GPER1, MSH2, ADCY10, ALPI, IGF1, PGM3, KRT13, CXCR1, S100A9, CLCN2, CLCN3, CXCR2, ANPEP,
CTRC, GSN, TF, MUC7, PLCB2, TOB1, ABCB1, MYD88, CFAP57, ABCC8, ITPK1, GUSB, GUCY2C, GGT1, LPO, CLNK, SLC4A4, ATP5PF, SLC6A14, KRT18, MPI, KCNK5, BGLAP, UMOD, CNTN3,
BEST1, MARCKS, SGK1, LY96, GNAT3, TAMALIN, DECR1, MUC1, CXCL2, CCL17, HSPA4, KNG1, NEDD4L, PLA2G5, MGAM, NFKBIA, NPR1, CD4, IL6, TGFB1, RNASEH2A, PLCZ1, DEFB106A, ABCC1, PPY,
SFTPA1, SERPINB1, ATP12A, ATP4A, CXCL1, HSP90AA1, SFTPA2, FOXJ1, SVIP, HSH2D, PLA2G2C, ADCY2, NHERF4, LGALS7, PTGR1, SLC4A2, ASZ1, IL9R, SLC26A8, SBDS, LAP3, MRPS7, KCNMB4, IGFBP3, CAT,
AFP, SCGB1A1, PHF12, DEFB4A, SEC24B, TMPRSS15, MBL2, SFTPB, FUT3, SEC24A, NEDD4, SLC26A2, CLEC19A, MMP9, TTR, SI, GIP, MRPL49, RND3, PLA2G4C, KCNJ1, CALU, ADSL, ITGAM, HBE1,
KCNAB3, SOD2, HBA2, BCKDHB, TOM1, ADRB2, P2RY4, HSPD1, COL1A2, CPA6, PDZK1, RHOQ, CILK1, BPIFA1, ERLEC1, MS4A2, ANO2, DCLK3, TIMP1, ST3GAL4, KCNE3, POFUT4, SLC26A5, GC, COPE,
CSF2, ANO6, GSTA1, ICAM1, LAMP1, SFTA3, IL10, GP2, FPR2, PON1, GPX5, GPX4, ANXA1, PLCB3, PTH, MUC17, GSTA3, F2, GSTA2, TCN1, CCL2, GSTA4, IL1A, AQP5, GPX1,
CSN1S1, VDAC1, FTH1, FTL, TNS4, UBXN1, GCG, LIG3, S100A10, AKAP7, ATP6V0A1, S100A12, SULT1E1, PIAS1, MYO5C, FEN1, HDAC2, AMBP, PANX1, RIPK4, NELFCD, PYCR1, TRDN, ABCC12, LRRC26,
HP, RHD, TNFRSF1A, ACTB, HPR, GOT2, PIGR, TIMM9, NOS2, RPL3, DCTN4, ANO9, ACT, AP1M1, CPB1, SMAD3, CES1, FUT2, ABCA3, KCNMA1, RND1, IGLC3, ACTG1, POTEF, KCNT2,
SYTL5, POTEI, ARSB, ITGA2, STX1A, CISD1, CA2, RHCE, CEACAM3, ABCB4, FN1, CALCOCO2, SLC26A4, SPINT2, ART5, MLN, STIM1, SERPINI2, GJC1, TSPO, COX5A, CCP110, CTTNBP2, CA12, WDFY2,
ABCA4, GSR, SPDEF, ADCY8, TXN, DEFB103A, RSPH9, SARS1, LBP, STAT6, ST3GAL3, OCLN, UBC, TUB, COMMD1, SHKBP1, MLH1, SMN2, KEL, CAV1, PKM, DEFB103B, HOOK2, TLR1, CREB1,
UGDH, HDAC9, SMN1, CTSS, PKIA, NFKBIB, TGM2, SHANK2, PLA2G1B, CP, PLA2G4A, SZRD1, AMFR, AMELY, GSTP1, FBXO17, GSTM1, CXCL10, CR1, CARD17P, ST3GAL6, PDP1, ETV3, CLDN1, CAMK2B,
SQSTM1, EHF, EEA1, FAM120B, TARM1, ARRB1, PACS2, HMGB1, ASIC2, SEC24D, CTSC, MASP2, UBB, NME1, HDAC7, MMP7, CLDN7, DNAJB1, MRI1, F13B, DEFB106B, PDE5A, LEP, SRI, UBE2S,
GORASP2, ADRA1D, HK1, AMELX, SLC36A3, MUC6, SIGIRR, VIM, SLC25A1, MMP12, F5, DNAJB12, CCL3, RBP3, SEC61A1, TOLLIP, TCF3, SCTR, TAX1BP1, DUOX1, HBD, EGF, DGKI, TAC1, IL4,
PSME2, RBM23, CAMK1, ADCY1, PSMB3, AZU1, DERL1, ABCC4, ANXA4, HBB, VAMP3, DYNLT4, SEPTIN8, P2RY6, PPARG, RACK1, SGCZ, XBP1, NKRF, RAD50, APIP, HLA-DQA1, GGT2P, CTSB, SLC4A9,
C5AR1, HLA-DQA2, TLK2, DCTD, CUBN, TFRC, AGER, CCL20, PARP1, AQP9, COX4I2, IL17A, SFTPC, ARHGAP18, GAPDH, LCN2, KAT8, TSKU, TREM1, EGFR, SPG7, IPO13, STAT1, ST14, GRP,
DNASE2B, MET, GOT1, DMBT1, MIF, KCNH5, TRAF6, ANXA5, SLC40A1, BECN1, EZR, SERPINE2, DEFA4, DMD, C3, ANO10, CEACAM8, ST20, IL2RA, RPS27A, WNK4, CYP21A2, PIK3R4, PAH, HLA-DQB3,
MUC12, ADA, SOCS2, TRPV4, STX5
